Organism: Homo sapiens
Source: ChEA3 tissue library, colon
Content: genes co-expressed with the factor in samples of this tissue

Co-expressed genes (300):
RP11-586D19.1, ZNF891, FRRS1L, ZNF383, ZNF765, CTD-2311M21.2, FAM153CP, NOS2P3, ZNF385C, C2orf92, CYP17A1, PGBD4, SAG, SSTR2, ZNF26, YIPF4, WTIP, SCLY, SCAND2P, NANOG, NKAP, MTO1, ZNF675, SLC35E3, FAM221A,
RP11-307A17.2, USP8, TSPAN10, ZNF382, PKD2L2, SCN1A, SLC47A1, ZBTB8B, ZNF793, CHST12, CRX, ZNF788P, AC156455.2, SVOP, CSPG4P12, MYLK3, MCF2L2, ZNF774, ZNF713, AC110926.4, CA5B, WDR31, TMEM192, ZNF554, FAM228B,
ADCY2, RPS6KA5, KCNB1, LRCH3, SLC27A5, ZNF850, GOLGA8R, ZNF527, BX004987.1, CCDC180, TRIM72, TSGA13, ZNF583, PKD1L2, RP1-274L7.4, CCDC122, GTF2IP7, ZNF426, HNRNPA1P54, ZBTB8A, KIAA2012, ZSCAN30, NME7, TCTN2, ABRAXAS1,
ASB3, CYP1A2, ZNF506, ZNF766, ZNF445, MTRFR, CARD14, CFAP92, DNAL1, GEMIN6, CACNA1A, TMEM78, TTC7B, USP49, ZNF431, DNAAF1, ZNF8, LINC00680, C12orf76, TPTE2P2, ZNF791, CCDC125, SHISA9, ZNF483, CCDC90B,
TCF23, AP4S1, RP11-646I6.3, MORN3, CA5A, ZNF605, FAM227A, TPTEP1, OLA1P3, HELB, FER1L5, TTC34, XKR4, CLN5, SEC14L6, CYP4F8, ZNF549, ZFP14, CFAP74, INTU, CYB5R5, WHAMMP3, WDPCP, MLANA, CFAP97D1,
CTD-2521M24.4, SLC36A2, SLC13A4, ATXN3, TMEM212, CATSPERG, PAAF1, AC105339.1, RP11-111M22.2, RBM22P2, C12orf60, C2orf81, ZNF154, RP11-515E23.1, RSKR, LASP1NB, ZNF726, ADAMTSL3, ZNF562, GALR1, KIAA1328, FTO, ZNF571, ZNF716, ZNF470,
ACBD7, ZNF667, KLRD1, TRIM73, FBXO48, ACSL6, RP11-58E21.1, AGO3, ZNF670-ZNF695, ZNF665, SLC16A10, CCDC157, KIF6, ZNF419, LRIG2, SMIM8, SRGAP1, ZNF283, RP5-1000K24.2, ZNF969P, AS3MT, RP5-1063M23.3, HTN1, RAD51D, TEX9,
KCNG4, NPFFR1, SFXN2, SLITRK5, MYO15A, ADGRD2, CEACAM22P, DLEU1, GABPB2, TMEM116, SMAD2, KYNU, P2RX5-TAX1BP3, CNKSR3, CYP3A43, ZYG11A, MPV17L, RP11-169L17.3, CACNG8, RP11-454P7.3, ORC4, ZNF347, LLNLF-187D8.1, C5AR2, HINFP,
AC002429.5, CFAP251, LYRM4, ANKRD62, ZNF557, RILPL1, CCDC144A, GLB1L3, OPA3, AP1M1, METTL21A, TCEANC2, DRC8, POLR1HASP, PCDHA4, ZNF611, CECR7, RPAP2, RIPPLY3, HTN3, ZNF280D, AL023806.1, LIN28A, SV2B, LDHAL6CP,
ZNF225, ZC3H6, SLC26A8, IFT38, TOGARAM2, CIMIP5, CCDC30, MORC4, ZNF268, RAD9B, MAGI2, SCD5, OR7D2, YWHAQP5, ZNF70, CYSLTR1, ADAM32, THAP6, CHST6, MIPOL1, SBF2, RP11-570L14.1, NEDD4, ADRA1A, TMEM231,
CTD-2554C21.2, TRMT9B, SFTPB, ODF2L, RRN3P3, MOCS3, C15orf40, PXMP4, FLG2, ZNF843, KAT7, KIN, ZNF101, FAM241A, RP11-624J6.2, XRCC2, GPALPP1, EYS, SRD5A1, ANKRD20A19P, SLC19A4P, CNDP1, PTGR2, MAS1, LRRC57,
ZNF826P, RPL23AP87, SLC7A14, SLC36A3, AL354828.1, ZFP42, MAB21L3, C8orf34, TERB1, TMEM45A, TRIM41, KCNA7, PDE11A, PCDH15, ZNF490, CEP43, TMEM213, RHD, KIR3DX1, AP006285.1, AP006285.2, PLEKHD1, STRC, RNFT2, RIMS2

Transcription factor: ZNF19 (zinc finger protein 19)
